PMC3167094__F1
Homo sapiens, Harmonizome dataset PFOCR Pathway Figure Associations 2024

New Hormonal Therapies for Castration Resistant Prostate Cancer (Pathway Figure Optical Character Recognition, )

Study: PMC3167094
Link: https://pfocr.wikipathways.org/figures/PMC3167094__F1.html
Set type: pathway
Association: protein-pathway associations extracted from figures in published literature
Measurement: association by literature curation

Genes (9):
AKR1C1, AKR1C2, AKR1C3, HSD17B10, HSD17B2, HSD17B3, SRD5A1, STS, UGT2B15
